Compound: moclobemide
Species: Homo sapiens
Database: DSigDB
Evidence: ChEMBL activity

Targets (2):
- MAOA (monoamine oxidase A)
- MAOB (monoamine oxidase B)
